Immunoglobulin subtype 2
Homo sapiens, Harmonizome dataset InterPro Predicted Protein Domain Annotations

Link: https://www.ebi.ac.uk/interpro/entry/IPR003598
Set type: protein domain
Association: protein-protein domain associations by sequence similarity to domain signatures
Measurement: association by computational motif search

Genes (209):
LRFN5, TMIGD1, CNTN1, PSG7, IGLON5, CNTN2, TRIO, CEACAM16, NECTIN4, LRRN1, CEACAM5, ESAM, ADGRF5, FCER1A, CNTN4, ISLR, DSCAML1, FCRL3, IL33R, SDK1, WFIKKN2, GPA33, LILRA5, MYOM3, PTPRF,
VSIG1, SNHG28, CD79A, MALT1, FSTL4, IGFN1, LRFN4, PTPRS, FCRL2, PSG2, IGSF11, CXADR, FLT4, NCAM1, CADM4, VSIG2, MYLK, CSF1R, MYOM1, FCRL5, KALRN, CNTN5, NPTN, IL12B, CADM3,
ROBO1, MUSK, NCAM2, ROBO3, CD22, HEPACAM2, SIGLEC11, CILP, LSAMP, UNC5D, KIRREL2, SIGLEC6, PSG9, MAG, MYBPC1, NTM, NEGR1, CD226, PTK7, SDK2, AGER, FCGR1A, MYOT, PSG6, ALPK3,
FSTL5, MYBPH, CD276, PSG8, PRTG, FGFRL1, CNTN3, CADM1, FGFR2, CNTN6, ROR1, IGDCC3, LRIT2, SIGLEC8, SIGLEC12, SIGLEC10, KDR, LRRC4, DCC, MFAP3L, IGSF10, BSG, IL6R, NRCAM, LRFN1,
HAPLN4, JAM3, PXDNL, SIGLEC7, PXDN, SPEG, NFASC, OBSCN, SIGLEC5, WFIKKN1, MYBPC2, PSG4, HSPG2, SIGLEC1, VSIG10L, FGFR4, TYRO3, CEACAM1, IGFBPL1, F11R, ADAMTSL1, MYBPHL, MDGA2, CEACAM21, ROBO4,
ROR2, CEACAM6, FCRL4, LINGO4, CHL1, MYBPC3, PDGFRB, LRFN2, KIRREL1, CD3G, IGSF1, CADM2, CILP2, LRIG2, NRG1, PSG1, MDGA1, LINGO3, FCRL6, MYOM2, PDGFRA, UNC5B, PSG5, ALPK2, NEO1,
CEACAM20, FGFR3, LINGO1, HEPACAM, FLT1, CDON, CLMP, VSIG4, VCAM1, VSIG10, CCDC141, SIGLEC14, LRRN3, LRRC24, UNC5C, PAPLN, CNTFR, LRIG1, L1CAM, ADAMTSL3, FGFR1, DSCAM, MYPN, OBSL1, IL1RAPL1,
A1BG, ICAM5, IGDCC4, KIRREL3, PSG11, NPHS1, NRG2, BOC, NTRK2, BCAM, LRIT1, PTPRD, LRIT3, JAM2, KAZALD1, PALLD, LRRN2, HMCN1, LRFN3, ROBO2, IGSF9, KIT, LINGO2, CD3E, MXRA5,
OPCML, MCAM, LRIG3, LRRC4C, MFAP3, LRRC4B, IGSF9B, TTN, PSG3
